# PMC7825356-8844261.f3.docx-62-INSR INSR

Organism: Homo sapiens
Source: Enrichr library Rummagene kinases
Set type: gene sets mined from supplementary tables of open-access papers
Resource: https://rummagene.com/

Genes (49):
- EGFR (epidermal growth factor receptor)
- ZKSCAN4 (zinc finger with KRAB and SCAN domains 4)
- KDELR1 (KDEL endoplasmic reticulum protein retention receptor 1)
- FASTKD4 (FASTK mitochondrial RNA regulator 4)
- ANKRD9 (ankyrin repeat domain 9)
- LYRM2 (LYR motif containing 2)
- NDST4 (N-deacetylase and N-sulfotransferase 4)
- ANKRD40 (ankyrin repeat domain 40)
- YPEL2 (yippee like 2)
- TFDP2 (transcription factor Dp-2)
- DDX31 (DEAD-box helicase 31)
- ITGB8 (integrin subunit beta 8)
- GZF1 (GDNF inducible zinc finger protein 1)
- PKIA (cAMP-dependent protein kinase inhibitor alpha)
- TRAF3 (TNF receptor associated factor 3)
- THSD4 (thrombospondin type 1 domain containing 4)
- DYNLL2 (dynein light chain LC8-type 2)
- ZKSCAN3 (zinc finger with KRAB and SCAN domains 3)
- KCTD12 (potassium channel tetramerization domain containing 12)
- HS3ST3A1 (heparan sulfate-glucosamine 3-sulfotransferase 3A1)
- CENPL (centromere protein L)
- ARIH1 (ariadne RBR E3 ubiquitin protein ligase 1)
- GRPEL2 (GrpE like 2, mitochondrial)
- RAD1 (RAD1 checkpoint DNA exonuclease)
- SYNPO (synaptopodin)
- PPP1CB (protein phosphatase 1 catalytic subunit beta)
- PDK2 (pyruvate dehydrogenase kinase 2)
- TRIM25 (tripartite motif containing 25)
- TENM4 (teneurin transmembrane protein 4)
- AGAP1 (ArfGAP with GTPase domain, ankyrin repeat and PH domain 1)
- WTIP (WT1 interacting protein)
- TUBB (tubulin beta class I)
- SLC25A44 (solute carrier family 25 member 44)
- DBT (dihydrolipoamide branched chain transacylase E2)
- SH3PXD2B (SH3 and PX domains 2B)
- CAMK2D (calcium/calmodulin dependent protein kinase II delta)
- ESF1 (ESF1 nucleolar pre-rRNA processing protein)
- KIN (Kin17 DNA and RNA binding protein)
- MED22 (mediator complex subunit 22)
- CINP (cyclin dependent kinase 2 interacting protein)
- MBL2 (mannose binding lectin 2)
- WNT9A (Wnt family member 9A)
- GID8 (GID complex subunit 8 homolog)
- LUZP1 (leucine zipper protein 1)
- TOMM22 (translocase of outer mitochondrial membrane 22)
- TMEM242 (transmembrane protein 242)
- MSI2 (musashi RNA binding protein 2)
- PDGFD (platelet derived growth factor D)
- HEBP2 (heme binding protein 2)

Study: PMC7825356
